Organism: Homo sapiens
Source: Harmonizome dataset GO Biological Process Annotations 2023
Set type: biological process
Association: gene-biological process associations from curated gene annotations
Measurement: association by literature curation

Genes (44):
INO80D UPF1 MCRS1 PIF1 NSMCE1 NSMCE4A TFPT RUVBL1 ACTR8 SMC5 XRCC5 HNRNPD NSMCE2 EID3 RMI2 RUVBL2 ACTL6A MYC UCHL5 SETMAR TERF2IP HDAC8 SMG5 YY1 INO80
INO80B SMG6 YLPM1 NSMCE3 SMG1 SLF1 BUB1 CENPV LIG4 TERF2 INO80C SHCBP1L INO80E SLF2 SMC6 RB1 ACTR5 NFRKB MAPT

Gene set: regulation of chromosome organization
Any process that modulates the frequency, rate or extent of a process involved in the formation, arrangement of constituent parts, or disassembly of a chromosome. (Gene Ontology, GO_0033044)
Link: http://amigo.geneontology.org/amigo/term/GO_0033044
